# HYDROXYTOLUIC ACID

Organism: Homo sapiens
Source: Probes & Drugs

Targets (5):
- ALDH1A1 (aldehyde dehydrogenase 1 family member A1): biochemical pActivity 4.4
- FFP: biochemical pActivity 4.15
- HPGD (15-hydroxyprostaglandin dehydrogenase): biochemical pActivity 4.45
- HSD17B10 (hydroxysteroid 17-beta dehydrogenase 10): biochemical pActivity 4.6
- KDM4E (lysine demethylase 4E): biochemical pActivity 4.5
